microRNA set: very-long-chain enoyl-CoA reductase activity (GO:0102758)
Species: Homo sapiens
Database: miEAA, GO Annotations indirect mature

microRNAs (3):
- hsa-miR-193b-3p
- hsa-miR-615-3p
- hsa-miR-744-5p
